# SMN complex

Organism: Homo sapiens
Source: Harmonizome dataset CORUM Protein Complexes
Set type: protein complex
Association: protein-protein complex associations from curated complexes
Measurement: association by literature curation

A protein complex that contains the survival motor neuron (SMN) protein and at least eight additional integral components, including the Gemin2-8 and Unrip proteins; the complex is found in the cytoplasm and in nuclear Gems, and is involved in spliceosomal snRNP assembly in the cytoplasm and in pre-mRNA splicing in the nucleus. (Gene Ontology, GO_0032797)

Genes (18):
- SNRPB (small nuclear ribonucleoprotein polypeptides B and B1)
- SNRPF (small nuclear ribonucleoprotein polypeptide F)
- SNRPG (small nuclear ribonucleoprotein polypeptide G)
- SNRPA (small nuclear ribonucleoprotein polypeptide A)
- SNRPN (small nuclear ribonucleoprotein polypeptide N)
- DDX20 (DEAD-box helicase 20)
- STRAP (serine/threonine kinase receptor associated protein)
- GEMIN7 (gem nuclear organelle associated protein 7)
- GEMIN8 (gem nuclear organelle associated protein 8)
- SNRPD2 (small nuclear ribonucleoprotein D2 polypeptide)
- GEMIN6 (gem nuclear organelle associated protein 6)
- SMN1 (survival of motor neuron 1, telomeric)
- GEMIN5 (gem nuclear organelle associated protein 5)
- SNRPE (small nuclear ribonucleoprotein polypeptide E)
- SNRPD1 (small nuclear ribonucleoprotein D1 polypeptide)
- SNRPD3 (small nuclear ribonucleoprotein D3 polypeptide)
- GEMIN4 (gem nuclear organelle associated protein 4)
- GEMIN2 (gem nuclear organelle associated protein 2)

Link: http://mips.helmholtz-muenchen.de/genre/proj/corum/complexdetails.html?id=1142
